melanin metabolic process (GO:0006582)
Rattus norvegicus, miEAA, GO Annotations indirect mature

microRNAs (4):
rno-miR-1-3p, rno-miR-15b-5p, rno-miR-16-5p, rno-miR-34a-5p
